DLL muscle(WBbt:0008267)
Caenorhabditis elegans, WormEnrichr library Anatomic Associations WormBase 2018

Set type: genes associated with an anatomical structure

Genes (10):
- fkh-2 (Forkhead box protein fkh-2)
- pes-1 (Forkhead box protein pes-1)
- fozi-1 (Formin-homology and zinc finger domains protein 1)
- lin-12 (lin-12/Notch intracellular domain)
- elt-6 (Transcription factor elt-6)
- let-381 (Forkhead box protein F)
- hlh-1 (Myoblast determination protein 1 homolog)
- egl-18 (Putative transcription factor egl-18)
- pha-1 (F-box domain-containing protein;FTH domain-containing protein)
- hlh-8 (Twist-related protein)
